# isopentenyl diphosphate biosynthetic process (GO:0009240)

Organism: Mus musculus
Source: miEAA, GO Annotations indirect mature

microRNAs (6):
mmu-miR-1927 mmu-miR-290a-5p mmu-miR-292a-5p mmu-miR-339-3p mmu-miR-3471 mmu-miR-380-3p
